Organism: Mus musculus (genes given as human orthologs)
Source: Harmonizome dataset MPO Gene-Phenotype Associations
Set type: phenotype
Association: gene-phenotype associations from phenotyping studies of knockout mice
Measurement: association by various assays depending on phenotype

Genes (44):
- STAT5B (signal transducer and activator of transcription 5B)
- SOCS2 (suppressor of cytokine signaling 2)
- INSM1 (INSM transcriptional repressor 1)
- NPY2R (neuropeptide Y receptor Y2)
- CPE (carboxypeptidase E)
- TPST2 (tyrosylprotein sulfotransferase 2)
- DMD (dystrophin)
- SLC39A14 (solute carrier family 39 member 14)
- LATS1 (large tumor suppressor kinase 1)
- PAX6 (paired box 6)
- ZMPSTE24 (zinc metallopeptidase STE24)
- GHSR (growth hormone secretagogue receptor)
- GHRH (growth hormone releasing hormone)
- FGF21 (fibroblast growth factor 21)
- LHX4 (LIM homeobox 4)
- MBD5 (methyl-CpG binding domain protein 5)
- GHR (growth hormone receptor)
- SST (somatostatin)
- IGF1 (insulin like growth factor 1)
- RASGRF1 (Ras protein specific guanine nucleotide releasing factor 1)
- SERP1 (stress associated endoplasmic reticulum protein 1)
- HNF1A (HNF1 homeobox A)
- LMNA (lamin A/C)
- POU1F1 (POU class 1 homeobox 1)
- ADRM1 (ADRM1 26S proteasome ubiquitin receptor)
- RIMS2 (regulating synaptic membrane exocytosis 2)
- CORT (cortistatin)
- HTR2C (5-hydroxytryptamine receptor 2C)
- HMX3 (H6 family homeobox 3)
- JUND (JunD proto-oncogene, AP-1 transcription factor subunit)
- PROP1 (PROP paired-like homeobox 1)
- DRD2 (dopamine receptor D2)
- HMX2 (H6 family homeobox 2)
- MBOAT4 (membrane bound ghrelin O-acyltransferase MBOAT4)
- LHX3 (LIM homeobox 3)
- FOXA1 (forkhead box A1)
- GHRHR (growth hormone releasing hormone receptor)
- STAT3 (signal transducer and activator of transcription 3)
- PCSK1 (proprotein convertase subtilisin/kexin type 1)
- MEX3C (mex-3 RNA binding family member C)
- SOX2 (SRY-box transcription factor 2)
- EGR1 (early growth response 1)
- SOX3 (SRY-box transcription factor 3)
- BRS3 (bombesin receptor subtype 3)

Gene list: abnormal growth hormone level
anomalous concentration of the hormone that promotes body growth, fat mobilization, and inhibition of glucose utilization (Mammalian Phenotype Ontology, MP_0003968)
Link: http://www.informatics.jax.org/searches/Phat.cgi?id=MP:0003968
